Gene set: PMC11295044-pnas.2403331121.sapp.pdf-189-ZNF629_ZNF629
Species: Homo sapiens
Database: Harmonizome dataset Rummagene Transcription Factor Associations 2026
Study: PMC11295044
Set type: transcription factor
Association: gene-transcription factor associations from automated text-mining of biomedical literature
Measurement: association by text-mining

Genes (34):
- SACK1B (scaffolding CK1 anchoring protein B)
- SOS1 (SOS Ras/Rac guanine nucleotide exchange factor 1)
- VHL (von Hippel-Lindau tumor suppressor)
- SLC22A15 (solute carrier family 22 member 15)
- MTF2 (metal response element binding transcription factor 2)
- ZNF268 (zinc finger protein 268)
- PAF1 (PAF1 component of Paf1/RNA polymerase II complex)
- SC5D (sterol-C5-desaturase)
- CNEP1R1 (CTD nuclear envelope phosphatase 1 regulatory subunit 1)
- CADM1 (cell adhesion molecule 1)
- CDKN1A (cyclin dependent kinase inhibitor 1A)
- ZDBF2 (zinc finger DBF-type containing 2)
- ZNF226 (zinc finger protein 226)
- ZNF615 (zinc finger protein 615)
- ZNF524 (zinc finger protein 524)
- RICTOR (RPTOR independent companion of MTOR complex 2)
- ZNF254 (zinc finger protein 254)
- MOB2 (MOB kinase activator 2)
- STAG2 (STAG2 cohesin complex component)
- TUFT1 (tuftelin 1)
- ZNF772 (zinc finger protein 772)
- MOXD1 (monooxygenase DBH like 1)
- NAA30 (N-alpha-acetyltransferase 30, NatC catalytic subunit)
- PPIL4 (peptidylprolyl isomerase like 4)
- CRY2 (cryptochrome circadian regulator 2)
- GRN (granulin precursor)
- IL18BP (interleukin 18 binding protein)
- EIF1B (eukaryotic translation initiation factor 1B)
- DCDC2 (doublecortin domain containing 2)
- SIRT1 (sirtuin 1)
- ACVR1 (activin A receptor type 1)
- PHETA1 (PH domain containing endocytic trafficking adaptor 1)
- MT-ND6 (mitochondrially encoded NADH dehydrogenase 6)
- FUT4 (fucosyltransferase 4)
